Organism: Homo sapiens
Source: Alliance of Genome Resources disease annotations
Evidence codes: IAGP association of genotype and phenotype

Associated genes (1):
- ISCA1 (iron-sulfur cluster assembly 1): implicated, IAGP

Disease: multiple mitochondrial dysfunctions syndrome 5
A multiple mitochondrial dysfunctions syndrome that is characterized by progressive neurologic deterioration beginning in early infancy, with affected individuals having no psychomotor development and early-onset seizures with neurologic decline and spasticity, and has material basis in autosomal recessive inheritance of homozygous mutation in the iron-sulfur cluster assembly 1 gene on chromosome 9q21.
Identifier: DOID:0080274
Synonyms: MMDS5
Parent terms: is a autosomal recessive disease; is a multiple mitochondrial dysfunctions syndrome
